Compound: sulfinpyrazone
Species: Homo sapiens
Database: DrugCentral

Targets (4):
- ABCC1 (ATP binding cassette subfamily C member 1 (ABCC1 blood group)): transporter
- FPR1 (formyl peptide receptor 1): pKi 4.7; gpcr
- NAPRT (nicotinate phosphoribosyltransferase): pKi 9.3; enzyme
- SLC22A12 (solute carrier family 22 member 12): inhibitor; mechanism of action; pIC50 4; transporter
